Organism: Sus scrofa
Source: Gene Ontology annotations
Aspect: biological process
Evidence codes: IDA direct assay

Genes annotated directly (1):
- FABP4 (fatty acid binding protein 4): involved in, IDA PMID:9880671

Further genes annotated to more specific terms (1):
- VSTM2A (V-set and transmembrane domain containing 2A)

GO term: positive regulation of fat cell proliferation
Any process that activates or increases the rate or extent of fat cell proliferation.
Identifier: GO:0070346
Synonyms: positive regulation of adipocyte proliferation; positive regulation of adipose cell proliferation; up regulation of fat cell proliferation; up-regulation of fat cell proliferation; upregulation of fat cell proliferation
Parent terms: is a positive regulation of cell population proliferation; is a regulation of fat cell proliferation
Regulates: positively regulates fat cell proliferation
Child terms with annotated genes: positive regulation of white fat cell proliferation (1)
